Organism: Homo sapiens
Source: Enrichr library Transcription Factor PPIs
Set type: proteins that physically interact with the named protein or belong to its complex

Genes (239):
PIAS2 YWHAH PML PSMC3IP SRA1 PPID ALDH16A1 RARB DCAF6 KTN1 HSPA1A ZBTB16 TCEAL2 LARP7 DAP3 NRIP1 MAPK8 UBB MAPK15 FTH1 FYN DNAJA2 NFKB2 EPB41L2 HMGB1
ADA EPB41L3 RANBP9 CREB1 ELAVL1 NCOR1 STIP1 IL1RN MAPK1 PELP1 CD3G KPNA2 TP53 POU2F1 TRIM28 BHMT ETS1 DYNC1I1 MTA2 CSNK2A1 CREBBP NR0B1 LRIF1 CALR PTMS
OSGEP ZNF496 SFPQ UBC RACK1 TSG101 CD3D STAT6 CWC15 SUMO1 TRIM24 CDK5 PRRC2C SET MED14 GNB1 SUMO4 HDAC2 IDE HSP90AB1 EP300 NR3C2 MDM2 ARPC5 MAFF
DNAJA1 PTGES3 RABEP2 ZBTB9 NCOA1 RARA HSPA1B CENPB SMARCC1 RNF14 DNAJC7 PPP5C HSP90AA1 ELOB COPS6 FKBP4 HMGB2 CD2AP UBE3A NEDD4L HSPD1 PRDX1 ONECUT1 GNB2 FGB
TTC3 CD4 SRSF5 TRIP6 PRPF6 RELA TDG TJP2 POLR1D CHD9 CEBPB GSK3B MAPK10 DDX54 HNRNPR PPP2CA NFKB1 CLTC HOMER2 RAD9A TGFB1I1 ACP1 TTPA MED1 MAPK3
MAPK14 ATP1B1 HOXB8 EIF5B TXN MVP PRKDC STAT5A ATM HOXB1 SRC STAT3 SMARCE1 RPS6KA5 NCOR2 ALDH5A1 THRAP3 PBX1 HNRNPU PAWR POU2F2 SYT1 CCDC6 NR2F6 CALM1
STAT5B HDAC6 TSPYL2 NCOA4 TBP UBE2I ELOC NCOA3 PPP2R1A FKBP5 BRCC3 BAG1 PTPRN2 TMF1 SMARCA4 NCOA6 SF3A1 SMARCA2 RXRB ZNF483 RBM14 TUBA1A TUBB2B HDAC1 AR
SVIL LCK NR4A1 ZBTB20 CLU HSPA4 NR2E3 PPARGC1A KIAA0408 PPP6C RAN CUL2 CLIP1 PSMD7 AHSG PHF3 CEBPA MSX2 KAT5 EIF4A2 ZHX1 NUCLEOLIN ALB ETS2 PRKACA
NCOA2 TADA2A SELENBP1 KDM5A SFN FOXP3 STUB1 ANP32A PPP3CA SMARCB1 MAP2K2 FOS HBA1 LASP1 JUN SMAD3 MED25 MAGEA11 NR2F2 TP53BP1 IFNGR2 HNRNPA1 RAF1 POU1F1 HMOX2
DAXX ZBTB3 RAD54L2 GAPVD1 ASXL1 FABP1 SMARCD1 DMRTC2 CALM3 ECD SUMO2 GRIP1 SLC25A4 SSB

Gene set: NR3C1
